Organism: Homo sapiens
Source: CellMarker 2.0
Tissue: Bone marrow
Condition: normal

Marker genes (5):
- CD40LG (CD40 ligand): experiment (PMID 23731328)
- MME (membrane metalloendopeptidase): reported as CD10; experiment (PMID 23731328)
- CD19 (CD19 molecule): experiment (PMID 23731328)
- PTPRC (protein tyrosine phosphatase receptor type C): reported as CD45; experiment (PMID 23731328)
- IgD: experiment (PMID 23731328)

Cell type: T1 (Transitional) B cell, Bone marrow
Cell Ontology: CL:0000958
Papers: Transitional B cell subsets in human bone marrow. Clinical and experimental immunology 2013 (PMID 23731328)
